GO term: dicarboxylic acid transport
Species: Candidozyma auris
Database: Gene Ontology annotations
Description: The directed movement of dicarboxylic acids into, out of or within a cell, or between cells, by means of some agent such as a transporter or pore.
Identifier: GO:0006835
Parent terms: is a carboxylic acid transport
Child terms with annotated genes: L-glutamate import (1); glutamate transmembrane import into vacuole (1)
Aspect: biological process
Evidence codes: IEA electronic annotation

Genes annotated directly (1):
- CJI97_002642: acts upstream of or within, IEA

Further genes annotated to more specific terms (1):
B9J08_001929
